Organism: Rattus norvegicus
Source: Gene Ontology annotations
Aspect: molecular function
Evidence codes: IBA biological aspect of ancestor; ISO sequence orthology; ISS sequence or structural similarity

Genes annotated directly (5):
- Hbb-b1 (hemoglobin, beta adult major chain): enables, IBA; ISO
- Mb (myoglobin): enables, ISS; IBA; ISO
- Hbe2 (hemoglobin, epsilon 2): enables, ISO
- Hbg1 (hemoglobin subunit gamma 1): enables, ISO
- Ngb (neuroglobin): enables, IBA; ISO

Genes annotated directly: enables, IBA (7):
Hbbl1 ENSRNOG00000070249 Hbb-b2 Hba-a2 Hbz Hba-a1 Hbb-bt

GO term: oxygen carrier activity
Binding to oxygen and delivering it to an acceptor molecule or a specific location.
Identifier: GO:0005344
Parent terms: is a molecular carrier activity
